Organism: Homo sapiens
Source: miEAA, miRPathDB GO Biological process mature

microRNAs (6):
- hsa-miR-625-3p
- hsa-miR-206
- hsa-miR-126-3p
- hsa-miR-199a-5p
- hsa-miR-133a-3p
- hsa-miR-1249-3p

microRNA set: positive regulation of lipid transport
